Organism: Homo sapiens
Source: Human Reference Atlas ASCT+B tables
Organ: peripheral nervous system
References: Kokubun (2019) http://dx.doi.org/10.1016/j.tice.2019.04.006; http://dx.doi.org/10.1016/j.tice.2019.04.006

Protein markers (1):
TH

Cell type: cervicothoracic ganglion TH neuron, peripheral nervous system
Located in: cervicothoracic ganglion
